Phenotype: increased cardiac stroke volume
Species: Mus musculus
Database: Mouse Genome Informatics, Mammalian Phenotype annotations of single-gene genotypes
Description: increase in the volume of blood pushed into the aorta with each beat of the heart
Identifier: MP:0011951
Parent terms: is a abnormal cardiac stroke volume

Genes whose perturbation gives this phenotype (22):
- Abcc9 (ATP-binding cassette, sub-family C member 9): Abcc9<em1Nich>/Abcc9<+> PMID:30089727; Abcc9<em1Nich>/Abcc9<em1Nich> PMID:30089727
- Akap12 (A kinase anchor protein 12): Akap12<Gt(XE450)Byg>/Akap12<Gt(XE450)Byg> PMID:24058627
- Apoe (apolipoprotein E): Apoe<tm1Unc>/Apoe<tm1Unc> PMID:11045969
- Atp6ap2 (ATPase, H+ transporting, lysosomal accessory protein 2): Atp6ap2<em1Nira>/Y PMID:33890822
- Ckmt2 (creatine kinase, mitochondrial 2): Ckmt2<tm1Bew>/Ckmt2<tm1Bew> PMID:15639481
- Dzip1 (DAZ interacting protein 1): Dzip1<em1Sasl>/Dzip1<+> PMID:31118289
- Egfr (epidermal growth factor receptor): Egfr<wa2>/Egfr<wa2> PMID:25997932
- Eln (elastin): Eln<tm1Dyl>/Eln<+> PMID:14597767
- Fam53b (family with sequence similarity 53, member B): Fam53b<tm1b(EUCOMM)Hmgu>/Fam53b<tm1b(EUCOMM)Hmgu>
- Fnip1 (folliculin interacting protein 1): Fnip1<em1(IMPC)Ccpcz>/Fnip1<em1(IMPC)Ccpcz>
- Gdf11 (growth differentiation factor 11): Gdf11<tm2b(EUCOMM)Hmgu>/Gdf11<+>
- Grem2 (gremlin 2, DAN family BMP antagonist): Grem2<em1(IMPC)Bay>/Grem2<+>
- Hells (helicase, lymphoid specific): Hells<tm1b(EUCOMM)Wtsi>/Hells<+>
- Hycc1 (hyccin PI4KA lipid kinase complex subunit 1): Hycc1<em1(IMPC)Ccpcz>/Hycc1<em1(IMPC)Ccpcz>
- Lep (leptin): Lep<tm1b(EUCOMM)Hmgu>/Lep<tm1b(EUCOMM)Hmgu>
- Lztr1 (leucine-zipper-like transcriptional regulator, 1): Lztr1<tm1a(EUCOMM)Wtsi>/Lztr1<+> PMID:30442762
- Mus81 (MUS81 structure-specific endonuclease subunit): Mus81<tm1Esse>/Mus81<tm1Esse> PMID:17293478
- Pla2g2e (phospholipase A2, group IIE): Pla2g2e<tm1b(EUCOMM)Wtsi>/Pla2g2e<tm1b(EUCOMM)Wtsi>
- Psd3 (pleckstrin and Sec7 domain containing 3): Psd3<em1(IMPC)H>/Psd3<em1(IMPC)H>
- Raf1 (Raf1 proto-oncogene, serine/threonine kinase): Raf1<tm1.1Bgn>/Raf1<+> PMID:21339642; Raf1<tm2.1Ara>/Raf1<tm2.1Ara> PMID:22826437
- Rsad2 (radical S-adenosyl methionine domain containing 2): Rsad2<em1(IMPC)H>/Rsad2<em1(IMPC)H>
- Tnnc1 (troponin C, cardiac/slow skeletal): Tnnc1<tm1.1Jrpi>/Tnnc1<tm1.1Jrpi> PMID:26304555; Tnnc1<tm1.1Jrpi>/Tnnc1<+> PMID:26304555
